Kallikrein-4 (KLK4)
Therapeutic Target Database, patented-recorded target

Gene: KLK4
Synonyms: Serine protease 17; Prostase; PSTS; PRSS17; Kallikreinlike protein 1; Kallikrein4; Kallikrein-like protein 1; KLKL1; KLK-L1; Enamel matrix serine proteinase 1; EMSP1
Class: Peptidase
EC number: EC 3.4.21.-
Function: Required during the maturation stage of tooth development for clearance of enamel proteins and normal structural patterning of the crystalline matrix. Has a major role in enamel formation.

Drugs by highest clinical status
Patented: Benzoxazinone derivative 2 (inhibitor)
